PD242772
Homo sapiens, Probes & Drugs

Targets (5):
- MAPT (microtubule associated protein tau): biochemical pActivity 5.45
- NPC1 (NPC intracellular cholesterol transporter 1): biochemical pActivity 5.45
- RAB9A (RAB9A, member RAS oncogene family): biochemical pActivity 5.9
- RORC (RAR related orphan receptor C): biochemical pActivity 4.95
- SMN1 (survival of motor neuron 1, telomeric): biochemical pActivity 4.9
